IL16
Homo sapiens, Harmonizome dataset Pathway Commons Protein-Protein Interactions

interleukin 16. The protein encoded by this gene is a pleiotropic cytokine that functions as a chemoattractant, a modulator of T cell activation, and an inhibitor of HIV replication. The signaling process of this cytokine is mediated by CD4. The product of this gene undergoes proteolytic processing, which is found to yield two functional proteins. The cytokine function is exclusively attributed to the secreted C-terminal peptide, while the N-terminal product may play a role in cell cycle control. Caspase 3 is reported to be involved in the proteolytic processing of this protein. Alternate splicing results in multiple transcript variants. [provided by RefSeq, Feb 2010] (NCBI Entrez Gene Database, 3603)

Link: http://www.ncbi.nlm.nih.gov/gene/3603
Set type: interacting protein
Association: protein-protein associations from low-throughput or high-throughput protein-protein interaction data
Measurement: association by data aggregation

Genes (342):
MRPL14, KCND1, HK1, DACT1, DIRAS2, CALCOCO2, GRIN2B, MAP3K7, BRWD1, SBNO2, SMC6, TRPM1, CD4, XKRX, TBL2, GABRR1, BUB1, FN1, NPTX2, LGALS1, RUNX1, PPP1R12C, KALRN, SERPINH1, GRIN2C,
RBFA, ADAMTS20, HSPB1, KCND2, SUV39H1, PSMC1, ZBTB40, BPTF, NFIL3, LOX, MRTFA, MED12L, TXN, ARG1, TNS2, PSMD2, WIPF1, ZNF541, USP36, NCOR1, EPC1, IMMT, ETV6, MCM4, DNAJB12,
MAP1A, IGF2BP2, ERP44, PDHA2, AP4B1, DENND6B, DYNC1LI1, FOXC2, ZZEF1, CYP2U1, ADNP, SAMD9L, PPP1R12A, ERBIN, TENM2, NAV3, LCN12, ARFGAP1, KMT2A, AHNAK2, MYC, TNPO1, ITGAL, ZFHX3, TFIP11,
PRR11, PPP2R3B, FZR1, KLF10, KIF12, GRIN2A, RBM39, TRAP1, DMRTB1, KCNJ4, RPS2, CAVIN3, SHE, SEC11C, NPR1, RFX7, MYO1D, RAD50, EFEMP2, MIDEAS, H2AC4, KCNJ15, PCBP2, TEX2, ETV3,
ARID5B, DDX47, TPH1, ACACB, SMYD4, ANLN, NRDC, LUZP1, KANK2, SGO2, HNRNPC, BICRA, RPS16, PKM, MAGEB10, TNFRSF18, POP4, PADI2, PHF20, CNOT4, H1-1, ACACA, CFL1, FZD10, PREX2,
MUC3A, RALGAPA1, CNOT11, RBM10, CNTN5, QPCTL, UBC, HADHB, RPL26L1, RPRD2, KIF20B, RAG1, EHHADH, SNX19, CPSF2, FRMD6, SNRPF, TRABD2A, GABPB1, MIB1, LBX2, RPS27L, TMPRSS11A, SMTN, MRGBP,
DENND3, SMARCA5, MATN4, NAIP, UBA52, INSM1, SDHA, MAST4, ABCA9, SACS, CSMD2, MFHAS1, DDX51, TUFM, CENPV, PLEKHH1, KCNG3, MAP7D1, GEMIN5, CEP170, MAP3K5, NCOR2, AGK, ABCA1, CSF1,
GSK3B, CBFB, KCNJ10, ABRA, TUBB6, TRIP6, ZC3H18, H2AZ1, EXOSC1, EP400, BRD10, SNRPD2, UBA1, MUC5AC, SPATA31H1, ATP6V1D, AIFM2, AHNAK, HSPA8, RAB11FIP5, CTBP1, GFPT1, PRG4, PGD, TDG,
ATM, TUBA4A, ABCB1, RRM1, CACNA1G, ZNF740, KCNJ1, DHX58, MAX, HOXA10, OPHN1, KCNA3, PRKAR1B, DYNLRB1, CALD1, PLOD2, KARS1, SDF4, PFDN2, TUBB3, PML, TAF2, DIP2B, FERMT3, GTF3C4,
TRRAP, GPR158, POLR3A, KDM1A, FASTKD1, PPP1R12B, HCFC2, ZNF586, LRP1B, TNR, MCF2L2, PPIP5K2, RPS21, SQOR, NOMO2, MTRF1, TMEM131L, PPA2, FOSL2, PDLIM4, ZNF703, LIMS1, HDAC3, CKAP4, DNAH8,
AGPAT1, SETX, PDS5B, KIAA0319, C4A, GRIN2D, NUP98, CSNK2A1, PITX2, SYNE1, JUN, ZNF106, ALPK3, USHBP1, CDC42EP1, SLC25A10, H2BC14, ZNRD2, AJAP1, SHANK2, MAGI1, ARID4B, XYLT1, CDK5RAP2, SIPA1L3,
SH3RF1, ACTC1, OBSCN, FLNA, ZBTB18, RBFOX2, ZC3H7B, CDK1, DDX24, UBTF, PRRC2A, CDC26, USP10, WDFY3, TRAK1, TPP1, RIMS2, HIRA, ATP5F1C, CYBA, CTR9, CLSTN1, HSD17B4, FRMPD4, DPM1,
IL1B, ATP5PO, LGALS7B, MAP3K1, DUSP15, RUNX2, CCM2L, FAF2, NPC1L1, HOXB5, FANCM, CDV3, CSNK2A2, POLG, CLEC11A, MCTP2, CASP3, CEP55, OTUD4, PSMA3, SUCLG1, CFAP91, CROCC, CHAF1B, ELFN1,
RRP1B, MYO18A, PLA2G4A, YAF2, PTBP1, PALD1, PHF6, RPP30, UQCRFS1, USP48, FAM117B, BAHCC1, H3-3A, SUCLG2, KCNJ2, ST6GALNAC6, ZNF354B
